# Abnormality of the distal phalanx of the thumb

Organism: Homo sapiens
Source: Human Phenotype Ontology gene annotations

Any anomaly of the distal phalanx of thumb.

Genes with this phenotype in their diseases (1):
- CWF19L1 (CWF19 like cell cycle control factor 1): Autosomal recessive cerebellar ataxia due to CWF19L1 deficiency (ORPHA:453521, frequent)

Further genes annotated to more specific terms (35):
ALG9, BMPR1B, BPNT2, CANT1, CHSY1, CILK1, CREBBP, DVL1, EP300, ERI1, FGFR2, FLNA, FLNB, FLVCR1, GDF5, GeneID:105804841, GLI1, GLI3, GNAS, HOXD13, IHH, KCNH1, KIF7, KNSTRN, MAP3K7,
MEGF8, PAH, PIK3CD, PPP2R3C, PTCH1, SALL4, SF3B4, SLC26A2, TOP2B, UBAP2L

Identifier: HP:0009617
Synonyms: Abnormality of terminal thumb phalanx; Abnormality of the outermost bone of the thumb
Parent terms: is a Abnormality of thumb phalanx
Child terms with annotated genes: Hitchhiker thumb (7); Dysplastic distal thumb phalanges with a central hole (1); Radial deviation of thumb terminal phalanx (3); Duplication of the distal phalanx of the thumb (9); Short proximal phalanx of thumb (3); Aplasia/Hypoplasia of the distal phalanx of the thumb (8); Broad distal phalanx of the thumb (4); Triangular shaped distal phalanx of the thumb (1); Thumb symphalangism (3); Abnormality of the epiphysis of the distal phalanx of the thumb (2)
